Neurotrichus gibbsii: curated Gene Ontology annotations
Source: UniProt-GOA
Evidence codes: ISS sequence or structural similarity

mitochondrial inner membrane (cellular component, GO:0005743)
- MT-CYB (Cytochrome b): located in, ISS
